Organism: Homo sapiens
Source: Harmonizome dataset TargetScan Predicted Nonconserved microRNA Targets
Set type: microRNA
Association: target gene-microRNA associations predicted using nonconserved miRNA seed sequences
Measurement: association by computational motif search

Genes (574):
FAHD1, GOLGA4, DAPP1, HEPACAM, ZNF177, ADRA1A, SZT2, GALR1, WDR6, PUM1, GOLGA6L6, ALDH3B1, GPR55, CD209, HSD3B2, HIPK4, ZFYVE21, TF, TESMIN, ZFP82, TMEM132C, RCBTB2, DHX38, PLA2G12B, ZNF540,
AK1, ZNF559-ZNF177, ZNF365, ZMYM6, ADORA3, THOC5, TAPBP, ZNF862, MAGI1, BCL11A, TAP1, SLC13A4, HACL2, NDUFC2, ESR2, THNSL2, RBL1, KIF5C, DOCK8, BTF3L4, FCRLA, RPA1, TPM4, CACNA1E, SLC22A13,
OSBP2, SLC38A5, MARCHF4, CPSF2, TNR, RND2, GALNS, RNF26, USH1C, TBC1D9B, MEST, CLSTN2, BPIFA1, TAFA4, KCTD10, MAPK14, GOLGA6L1, ARHGDIB, SORD, RNASEL, PHC2, AFG3L2, BNIP2, ADGRF3, KRTAP4-7,
CREB3L1, NFKBIA, KRTAP4-9, P2RY6, ALKBH7, GLRX, PKN3, KIF24, ZNF81, DUOX1, MDM4, CCKBR, KIAA1614, ZNF845, THRB, XPNPEP2, IDS, CREB3L4, MUC1, CARINH, KATNB1, RHBDD2, TLR8, LRRN4CL, RGS9BP,
NEU3, KREMEN1, PRX, CD300A, ITGA2, ZNF497, JAK3, PIDD1, GPR161, POLR2A, UNK, LTAP1, GLI3, TMSB4XP8, PKLR, RBM48, GABRE, PLD4, MAN1C1, FNDC5, EIF4H, KCNMA1, UNG, CLDN4, NDUFB4,
RASSF1, DBN1, PGBDF, KRT76, TBC1D4, CASP7, AFMID, C19orf25, SELENOO, ELMO2, SYNJ2, AFDN, ECHDC3, NPHP3, ALDH4A1, SACK1E, ADAMTS15, MAP2K3, SHISA5, MYO15A, THTPA, MAPK4, TSPAN11, CCAR2, MAMDC4,
PPCDC, TMSB4X, FCHSD1, SOSTDC1, NOTCH2, PKIG, RUBCN, DHRS11, RAD51B, CD79B, CLEC18A, CLEC18B, PCBP4, TSPAN18, ADGRG2, SLC23A2, NAT9, ADCY10, MAPKAPK2, MAPKAPK3, ABCF2, IL10RA, IL25, CCDC85C, VAMP3,
STARD9, SLC52A3, SLC24A1, SMIM5, SPATA33, DNAJC14, MAB21L3, EDA, ZNF701, TKT, GRAP, YDJC, KCND1, ATP2A3, CRYAA, HOXB13, SLC25A12, PDPN, PTGES, CYGB, RHOA, RAPGEFL1, CLEC18C, WNT5B, EML3,
LGI3, GABRA3, TEDC1, SNX5, SPNS2, TMEM130, SLC25A1, PLA2G6, CHMP4B, RFC3, TGFB3, HS1BP3, R3HDM4, VPS8, TMEM201, FEZ1, B4GALNT4, RGS7BP, HCRT, CISH, DNAJC11, IMPA1, COLEC10, SNX21, CEMP1,
EBF4, BGN, STPG3, SLC22A17, EDN2, CHPF, KCNC4, SLC27A4, LARS2, MGAT1, TCTA, UNC5CL, UROC1, COL5A3, UNC13B, SULT1E1, ZNF25, HP1BP3, S1PR2, PTPN23, RNF157, ZFYVE28, SFXN5, FOXRED1, BRIP1,
TNFRSF12A, KCTD15, SAMD10, RPP30, ARRDC1, MAPRE3, EEIG1, SNRNP25, PRR18, SYNGR3, PDYN, NECTIN4, TRIM40, DIRAS1, REN, ZNF345, CISD1, NPR1, USP28, SLC5A2, KMT5B, STUM, PFKFB2, DTD1, SPPL3,
EVC, ABHD17B, COL11A2, RPP14, CD3E, GRK6, ATP6V0A1, TBC1D10B, PBXIP1, ACADS, RNF7, DHX35, LTN1, RORC, BIN3, GIPC1, THEM6, TNFRSF11A, NPRL3, TUB, DCAF15, RANGAP1, LMTK3, SLC38A10, GRK2,
UGDH, SCNN1G, FGFR4, KCTD17, CKM, C10orf71, PGP, PFAS, ATP11A, SLC25A22, RBM19, GBP6, ECM1, RGS19, ZBTB8B, NLRC5, CYB561A3, NHERF4, ABHD12, SYP, RBBP8NL, TIGD5, ZNF276, ZFYVE27, CA5B,
GFRA2, PLA2G3, ALS2, LRRC47, MATK, KANK2, CNNM4, EIF5AL1, SMYD5, TBC1D10A, CADM1, PAX3, PGPEP1, ASF1B, SCFD2, KCNQ4, TMEM52, NDUFAF6, CAPN13, TMEM94, SPATA2, SPNS1, PTPRU, GIGYF2, KIF19,
CBX2, MYLK2, ZNF70, UPK3BL1, IL6R, SNAPC3, POLDIP3, CARD10, UQCRQ, TPPP3, AKNA, ACE, PTGDR2, SPIRE2, FAM180A, STK25, KAT8, MROH6, FBXW8, PYCR3, LRTOMT, NTRK3, FOXL2, IRF5, FLYWCH1,
NOTCH1, HMGCL, HS6ST1, JRKL, RIT1, NMT1, ACOT11, CSF1, ZBTB20, THSD4, NOS1, CNDP2, SYVN1, EPN2, RASSF4, LIMK2, KCNQ1, NRG4, SLAMF6, RUNX2, STOML1, MDK, FAM131C, LHFPL4, UNC13D,
SLC26A1, CDK5R1, PEAR1, RPP25, NF2, COLGALT1, VSIR, PPIL2, UTP14C, SUSD6, INF2, TECPR2, EEF2KMT, DNM2, RNF216, CTSD, PTDSS2, MBD3, ERC1, ATP5PD, RPH3A, EMP2, DOK7, NUMA1, SNRNP70,
GNPNAT1, FBXO17, THUMPD3, MTG2, CDCA5, RHOF, CD86, LAMP5, HLA-DQA1, FAXDC2, ARHGAP4, MAML3, USP33, LHFPL2, COX20, PXT1, NFATC4, ZNF195, COX19, SH3RF3, CNST, C10orf105, SLC6A4, XPR1, LZTS3,
VPS13B, USP44, BCL9L, ING5, EFNB1, KCNAB2, TRIOBP, GPX5, GGA3, UBL4B, LTBP4, TCF24, LRRC15, PNPLA3, SPSB4, ISX, TP53RK, HGF, FAM86B1, PODN, ATXN1, VWA1, UBTF, BLOC1S2, ARFRP1,
MAPK8IP1, ARMH3, ARHGAP28, COMT, SLC43A2, GPC1, FAM86C1P, CD300LG, DNTTIP2, BNIP1, INHBE, SLC10A6, KPLCE, FAM47C, BEST1, SYNPO, TCP10L, OGFOD3, PACSIN1, CDC42BPA, FRMD4A, CLIC5, KCNK5, WDHD1, KRTAP2-3,
FAM47B, HOXC13, DUSP6, ERO1B, BICRAL, NICN1, MB, SCAMP5, NLRX1, RNF112, ZNF746, SLC15A5, PDCD1LG2, CDKN2B, PDLIM1, POLR2C, FAIM2, MYRF, RFNG, GGT5, SEM1, TP73, POLA1, HSD3B7, MED15,
ATP1B1, THRSP, HERPUD2, COL26A1, PLP1, SNAP29, LIG3, PLXNA3, NT5C1B, ADGRF5, BRF2, CHD8, PLCG1, ATP6V0D2, ARHGAP45, FHOD1, PLEC, FAM168A, DDA1, PLPPR2, TMEM214, CRABP2, PRKAA1, SNX29, ZHX1,
TTYH3, FLCN, REXO1L1P, MAP3K1, TP53, AVEN, IDH3G, DGKQ, ZNF169, DTX4, GATA2, TPPP, SLC5A12, PHYHD1, PCP4L1, C17orf75, FAM47A, GRID1, ANO7, GYS1, TRNP1, RHOB, RALBP1, CLCF1

Gene set: hsa-miR-4640-5p
Link: http://www.targetscan.org/cgi-bin/targetscan/vert_70/targetscan.cgi?mirg=hsa-miR-4640-5p
